Organism: Danio rerio
Source: FishEnrichr library Anatomy GeneRIF Predicted zscore
Set type: genes predicted for the term from their co-expression with genes already linked to it

Genes (46):
- boc (BOC cell adhesion associated, oncogene regulated)
- cdh2 (cadherin 2, type 1, N-cadherin (neuronal))
- cdon (cell adhesion associated, oncogene regulated)
- cemip2 (cell migration inducing hyaluronidase 2)
- col4a5 (collagen type IV alpha 5 chain)
- col4a6 (collagen, type IV, alpha 6)
- crabp2a (cellular retinoic acid binding protein 2, a)
- dld (deltaD)
- dlx3b (distal-less homeobox 3b)
- egfl6 (EGF like domain multiple 6)
- epha4a (eph receptor A4a)
- fbn3 (fibrillin 3)
- fgfr2 (fibroblast growth factor receptor 2)
- foxc1a (forkhead box C1a)
- foxi3a (forkhead box I3a)
- foxi3b (forkhead box I3b)
- fras1 (Fraser extracellular matrix complex subunit 1)
- frem1b (Fras1 related extracellular matrix 1b)
- frem3 (Fras1 related extracellular matrix 3)
- fzd2 (frizzled class receptor 2)
- gli1 (GLI family zinc finger 1)
- gli2a (GLI family zinc finger 2a)
- gli2b (GLI family zinc finger 2b)
- greb1 (growth regulating estrogen receptor binding 1)
- hmcn2 (hemicentin 2)
- hoxd4a (homeobox D4a)
- isl2a (ISL LIM homeobox 2a)
- lama5 (laminin subunit alpha 5)
- lamb1a (laminin subunit beta 1a)
- meis1b (Meis homeobox 1 b)
- meox1 (mesenchyme homeobox 1)
- net1 (neuroepithelial cell transforming 1)
- neurog1 (neurogenin 1)
- nkx2.7 (NK2 transcription factor related 7)
- notch3 (notch receptor 3)
- pax9 (paired box 9)
- ptch2 (patched 2)
- sec31a (SEC31 homolog A, COPII coat complex component)
- smo (smoothened, frizzled class receptor)
- sox9a (SRY-box transcription factor 9a)
- sparc (secreted protein, acidic, cysteine-rich (osteonectin))
- sulf1 (sulfatase 1)
- wls (Wnt ligand secretion mediator)
- wnt5b (wingless-type MMTV integration site family, member 5b)
- yap1 (Yes1 associated transcriptional regulator)
- znf503 (zinc finger protein 503)

Set: pharyngeal pouch
